roof plate rhombomere 8
Danio rerio, Alliance of Genome Resources curated wild-type expression

Roof plate that is part of rhombomere 8.

Identifier: ZFA:0001035
Parent terms: is a anatomical entity; is a portion of tissue; part of rhombomere 8; part of roof plate rhombomere region
Aspect: zebrafish anatomy

Genes expressed here (1):
- wnt1 (wingless-type MMTV integration site family, member 1): (Pharyngula:Prim-5, RNA in situ) PMID:15659486
